Organism: Homo sapiens
Source: Enrichr library huMAP
Set type: proteins that physically interact with the named protein or belong to its complex
Resource: http://proteincomplexes.org/

Genes (24):
- MRPS6 (mitochondrial ribosomal protein S6)
- MRPS23 (mitochondrial ribosomal protein S23)
- MRPS2 (mitochondrial ribosomal protein S2)
- PTCD3 (pentatricopeptide repeat domain 3)
- MRPS34 (mitochondrial ribosomal protein S34)
- MRPS9 (mitochondrial ribosomal protein S9)
- MRPS7 (mitochondrial ribosomal protein S7)
- MRPS18C (mitochondrial ribosomal protein S18C)
- MRPS25 (mitochondrial ribosomal protein S25)
- MRPS21 (mitochondrial ribosomal protein S21)
- MRPS5 (mitochondrial ribosomal protein S5)
- MRPS22 (mitochondrial ribosomal protein S22)
- MRPS14 (mitochondrial ribosomal protein S14)
- MRPS35 (mitochondrial ribosomal protein S35)
- MRPS33 (mitochondrial ribosomal protein S33)
- MRPS11 (mitochondrial ribosomal protein S11)
- MRPS15 (mitochondrial ribosomal protein S15)
- MRPS26 (mitochondrial ribosomal protein S26)
- DAP3 (death associated protein 3)
- MRPS27 (mitochondrial ribosomal protein S27)
- MRPS18B (mitochondrial ribosomal protein S18B)
- MRPS31 (mitochondrial ribosomal protein S31)
- MRPS24 (mitochondrial ribosomal protein S24)
- MRPS28 (mitochondrial ribosomal protein S28)

Set: MRPS16
